septin ring organization
Mus musculus, Gene Ontology annotations

Control of the formation, spatial distribution, and breakdown of the septin ring.

Identifier: GO:0031106
Synonyms: septin ring organisation
Parent terms: is a septin cytoskeleton organization
Child terms with annotated genes: septin ring assembly (1)
Aspect: biological process
Evidence codes: IBA biological aspect of ancestor

Genes annotated directly (2):
- Anln (anillin, actin binding protein): involved in, IBA
- Rtkn (rhotekin): involved in, IBA

Further genes annotated to more specific terms (1):
- Septin12 (septin 12)
